Organism: Homo sapiens
Source: Comparative Toxicogenomics Database

Marker or mechanism genes (6):
- ASPG (asparaginase): PMID 2187653
- CYP1A1 (cytochrome P450 family 1 subfamily A member 1): PMID 29027484
- PLAU (plasminogen activator, urokinase): PMID 8225663
- POMC (proopiomelanocortin): PMID 1267567, 1324751
- LMX1B (LIM homeobox transcription factor 1 beta): PMID 19147669
- UPK2 (uroplakin 2): PMID 26424769

Therapeutic target genes (1):
- F7 (coagulation factor VII): PMID 17133240

Disease: Hematuria
Identifier: MESH:D006417
